Set: dapsone
Species: Homo sapiens
Database: Harmonizome dataset GeneRIF Biological Term Annotations
Description: A sulfone that is diphenylsulfone in which the hydrogen atom at the 4 position of each of the phenyl groups is substituted by an amino group. It is active against a wide range of bacteria, but is mainly employed for its actions against Mycobacterium leprae, being used as part of multidrug regimens in the treatment of all forms of leprosy. (Chemical Entities of Biological Interest Ontology, CHEBI_4325)
Set type: biological term
Association: gene-biological term associations from literature-supported statements describing functions of genes
Measurement: association by literature curation

Genes (2):
CYP2C9, HLA-B
